PMC6826985 F5
Homo sapiens, Enrichr library PFOCR Pathways 2023

Study: PMC6826985
Set type: genes read from a pathway figure of a published paper
Resource: https://pfocr.wikipathways.org/

Genes (51):
- ACR (acrosin)
- AMH (anti-Mullerian hormone)
- BMP2 (bone morphogenetic protein 2)
- CCL12
- CCL2 (C-C motif chemokine ligand 2)
- CCR2 (C-C motif chemokine receptor 2)
- CD40 (CD40 molecule)
- CNTF (ciliary neurotrophic factor)
- CSF3 (colony stimulating factor 3)
- CXCL1 (C-X-C motif chemokine ligand 1)
- CXCL2 (C-X-C motif chemokine ligand 2)
- CXCL5 (C-X-C motif chemokine ligand 5)
- CXCL6 (C-X-C motif chemokine ligand 6)
- EDA (ectodysplasin A)
- EPO (erythropoietin)
- EPOR (erythropoietin receptor)
- FAS (Fas cell surface death receptor)
- FLT4 (fms related receptor tyrosine kinase 4)
- GAL (galanin and GMAP prepropeptide)
- GH2 (growth hormone 2)
- GM13305
- IL10 (interleukin 10)
- IL11RA (interleukin 11 receptor subunit alpha)
- IL11RA1
- IL11RA2
- IL2 (interleukin 2)
- IL20RA (interleukin 20 receptor subunit alpha)
- IL2RA (interleukin 2 receptor subunit alpha)
- IL2RB (interleukin 2 receptor subunit beta)
- IL4 (interleukin 4)
- IL4R (interleukin 4 receptor)
- INHBA (inhibin subunit beta A)
- INHBC (inhibin subunit beta C)
- INHBE (inhibin subunit beta E)
- KDR (kinase insert domain receptor)
- KIT (KIT proto-oncogene, receptor tyrosine kinase)
- LEP (leptin)
- LEPR (leptin receptor)
- LIF (LIF interleukin 6 family cytokine)
- LIFR (LIF receptor subunit alpha)
- LTA (lymphotoxin alpha)
- LTB (lymphotoxin beta)
- LTBR (lymphotoxin beta receptor)
- MET (MET proto-oncogene, receptor tyrosine kinase)
- MPL (MPL proto-oncogene, thrombopoietin receptor)
- OSM (oncostatin M)
- SP1 (Sp1 transcription factor)
- TNF (tumor necrosis factor)
- TRO (trophinin)
- VEGFA (vascular endothelial growth factor A)
- XCL2 (X-C motif chemokine ligand 2)
